Organism: Gallus gallus
Source: Gene Ontology annotations
Aspect: biological process
Evidence codes: IEA electronic annotation; ISS sequence or structural similarity

Genes annotated directly (3):
- PTF1A (pancreas specific transcription factor, 1a): involved in, IEA
- SIX3 (SIX homeobox 3): involved in, IEA; ISS
- DLL4 (delta like canonical Notch ligand 4): involved in, IEA

Further genes annotated to more specific terms (1):
SHH

GO term: regulation of neural retina development
Any process that modulates the rate, frequency, or extent of neural retina development, the progression of the neural retina over time from its initial formation to the mature structure. The neural retina is the part of the retina that contains neurons and photoreceptor cells.
Identifier: GO:0061074
Parent terms: is a regulation of developmental process
Regulates: regulates neural retina development
Child terms with annotated genes: positive regulation of neural retina development (1)
